# MHC class I peptide loading complex

Organism: Danio rerio
Source: Gene Ontology annotations
Aspect: cellular component
Evidence codes: IBA biological aspect of ancestor

A large, multisubunit complex which consists of the MHC class I-beta 2 microglobulin dimer, the transporter associated with antigen presentation (TAP), tapasin (an MHC-encoded membrane protein), the chaperone calreticulin and the thiol oxidoreductase ERp57. Functions in the assembly of peptides with newly synthesized MHC class I molecules.

Genes annotated directly (3):
- tap2a (transporter associated with antigen processing, subunit type a): part of, IBA
- tap2t (transporter associated with antigen processing, subunit type t, teleost specific): part of, IBA
- tapbpl (TAP binding protein like): part of, IBA

Identifier: GO:0042824
Synonyms: peptide-loading complex
Parent terms: is a membrane protein complex; is a endoplasmic reticulum protein-containing complex; part of endoplasmic reticulum membrane
